Organism: Homo sapiens
Source: miEAA, GO Annotations indirect mature

microRNAs (293):
hsa-miR-4781-5p, hsa-miR-6731-5p, hsa-miR-1233-5p, hsa-miR-106a-5p, hsa-miR-4738-3p, hsa-miR-587, hsa-miR-1537-5p, hsa-miR-1908-5p, hsa-miR-192-5p, hsa-miR-4775, hsa-miR-663b, hsa-miR-656-3p, hsa-miR-3184-5p, hsa-miR-423-5p, hsa-miR-6788-5p, hsa-miR-215-5p, hsa-miR-221-5p, hsa-miR-4738-5p, hsa-miR-125b-5p, hsa-miR-155-5p, hsa-miR-3714, hsa-miR-519c-3p, hsa-miR-302d-5p, hsa-miR-22-3p, hsa-miR-6780b-5p,
hsa-miR-376b-3p, hsa-let-7g-5p, hsa-miR-455-3p, hsa-miR-20b-5p, hsa-miR-202-3p, hsa-miR-93-5p, hsa-miR-4418, hsa-miR-4300, hsa-miR-4458, hsa-miR-4799-3p, hsa-miR-520g-3p, hsa-miR-4508, hsa-miR-217-5p, hsa-miR-29b-2-5p, hsa-miR-590-5p, hsa-miR-374b-3p, hsa-miR-3127-5p, hsa-miR-488-3p, hsa-miR-6861-3p, hsa-miR-765, hsa-miR-3622b-5p, hsa-miR-106b-5p, hsa-miR-6825-5p, hsa-miR-5588-5p, hsa-miR-16-5p,
hsa-miR-5591-5p, hsa-miR-526b-3p, hsa-let-7e-5p, hsa-miR-4500, hsa-miR-548h-3p, hsa-miR-4282, hsa-miR-193b-3p, hsa-miR-6884-5p, hsa-miR-3621, hsa-miR-548d-3p, hsa-miR-6891-5p, hsa-miR-509-5p, hsa-miR-5197-5p, hsa-miR-4498, hsa-miR-6866-3p, hsa-miR-6870-5p, hsa-miR-548z, hsa-miR-185-3p, hsa-miR-744-3p, hsa-miR-1303, hsa-miR-15a-5p, hsa-miR-6751-5p, hsa-miR-3616-5p, hsa-miR-4524a-5p, hsa-miR-5009-3p,
hsa-miR-8071, hsa-miR-6802-5p, hsa-miR-605-3p, hsa-miR-6507-3p, hsa-miR-6803-5p, hsa-miR-151a-3p, hsa-miR-545-3p, hsa-miR-92a-3p, hsa-miR-4800-5p, hsa-miR-4433a-3p, hsa-miR-6778-5p, hsa-miR-766-5p, hsa-miR-519a-3p, hsa-miR-513a-5p, hsa-miR-6771-5p, hsa-miR-7106-5p, hsa-miR-608, hsa-miR-4720-5p, hsa-miR-497-3p, hsa-miR-503-5p, hsa-miR-383-3p, hsa-miR-7162-3p, hsa-miR-106a-3p, hsa-miR-30a-5p, hsa-miR-188-5p,
hsa-miR-3180-5p, hsa-miR-30c-1-3p, hsa-miR-4512, hsa-miR-4651, hsa-miR-5698, hsa-miR-6516-5p, hsa-miR-4795-5p, hsa-miR-28-5p, hsa-miR-27b-3p, hsa-miR-6722-3p, hsa-miR-4511, hsa-miR-1255b-2-3p, hsa-miR-33a-3p, hsa-miR-6726-5p, hsa-miR-744-5p, hsa-miR-6878-5p, hsa-miR-484, hsa-miR-644a, hsa-miR-128-1-5p, hsa-miR-762, hsa-miR-222-3p, hsa-miR-6887-5p, hsa-miR-4768-3p, hsa-miR-7703, hsa-miR-920,
hsa-miR-6504-3p, hsa-miR-1207-5p, hsa-miR-26b-5p, hsa-miR-485-5p, hsa-miR-135b-3p, hsa-miR-100-5p, hsa-miR-6893-5p, hsa-miR-216a-5p, hsa-miR-8085, hsa-miR-6815-5p, hsa-miR-6827-5p, hsa-miR-651-3p, hsa-miR-17-5p, hsa-miR-548b-3p, hsa-miR-17-3p, hsa-miR-6090, hsa-miR-25-3p, hsa-miR-3671, hsa-miR-6838-5p, hsa-miR-203a-3p, hsa-miR-26a-5p, hsa-miR-524-5p, hsa-miR-4665-5p, hsa-miR-7847-3p, hsa-miR-2861,
hsa-miR-6806-5p, hsa-miR-4725-3p, hsa-miR-18a-5p, hsa-miR-7108-5p, hsa-miR-218-5p, hsa-miR-573, hsa-miR-548bb-3p, hsa-miR-5008-5p, hsa-miR-497-5p, hsa-miR-342-3p, hsa-miR-6865-5p, hsa-miR-4477b, hsa-miR-4723-5p, hsa-miR-3978, hsa-miR-1277-5p, hsa-miR-1-3p, hsa-miR-5680, hsa-miR-1276, hsa-miR-3173-3p, hsa-miR-6877-5p, hsa-miR-4516, hsa-miR-519d-3p, hsa-miR-3929, hsa-let-7c-5p, hsa-miR-4695-5p,
hsa-miR-6828-5p, hsa-miR-27a-3p, hsa-miR-1297, hsa-miR-4767, hsa-miR-646, hsa-miR-659-5p, hsa-miR-6770-5p, hsa-miR-4271, hsa-miR-185-5p, hsa-miR-595, hsa-miR-6783-5p, hsa-miR-6756-5p, hsa-miR-4478, hsa-miR-4763-3p, hsa-miR-6876-5p, hsa-miR-6086, hsa-miR-6807-5p, hsa-let-7b-5p, hsa-miR-124-3p, hsa-miR-544a, hsa-miR-15b-5p, hsa-miR-6808-5p, hsa-miR-4251, hsa-miR-3185, hsa-miR-1244,
hsa-miR-4261, hsa-miR-7111-5p, hsa-miR-32-5p, hsa-miR-4779, hsa-miR-510-5p, hsa-miR-6851-5p, hsa-miR-346, hsa-miR-129-5p, hsa-miR-615-3p, hsa-miR-4718, hsa-miR-509-3-5p, hsa-miR-4260, hsa-miR-6885-5p, hsa-miR-4793-3p, hsa-miR-633, hsa-miR-450a-2-3p, hsa-miR-103a-3p, hsa-miR-23b-3p, hsa-miR-1909-3p, hsa-miR-4999-5p, hsa-miR-940, hsa-miR-885-5p, hsa-miR-34a-5p, hsa-miR-4492, hsa-miR-328-5p,
hsa-miR-4465, hsa-miR-4434, hsa-let-7f-5p, hsa-miR-520d-5p, hsa-miR-627-3p, hsa-miR-665, hsa-miR-5572, hsa-let-7a-5p, hsa-miR-92b-3p, hsa-miR-3670, hsa-miR-93-3p, hsa-miR-5001-5p, hsa-miR-377-5p, hsa-miR-5703, hsa-miR-1247-3p, hsa-miR-492, hsa-let-7i-5p, hsa-miR-6499-3p, hsa-miR-6735-3p, hsa-miR-3613-3p, hsa-miR-302b-5p, hsa-miR-1275, hsa-miR-8073, hsa-miR-3674, hsa-miR-424-5p,
hsa-miR-7109-5p, hsa-miR-548ac, hsa-miR-149-5p, hsa-miR-376a-3p, hsa-miR-4252, hsa-miR-4438, hsa-miR-4535, hsa-miR-583, hsa-miR-6787-5p, hsa-miR-663a, hsa-miR-195-5p, hsa-miR-539-5p, hsa-miR-30c-2-3p, hsa-miR-21-5p, hsa-miR-607, hsa-miR-143-3p, hsa-miR-128-2-5p, hsa-miR-7854-3p, hsa-miR-6888-5p, hsa-miR-20a-5p, hsa-miR-605-5p, hsa-miR-4524b-5p, hsa-miR-3664-3p, hsa-miR-98-5p, hsa-miR-3973,
hsa-miR-29a-3p, hsa-miR-520h, hsa-miR-3918, hsa-miR-6766-5p, hsa-miR-8065, hsa-let-7d-5p, hsa-miR-6795-5p, hsa-miR-510-3p, hsa-miR-519b-3p, hsa-miR-941, hsa-miR-127-3p, hsa-miR-3606-3p, hsa-miR-6746-5p, hsa-miR-766-3p, hsa-miR-6800-5p, hsa-miR-4476, hsa-miR-3977, hsa-miR-3689d

microRNA set: negative regulation of ubiquitin-protein transferase activity (GO:0051444)
